Disease: Urologic Neoplasms
Species: Homo sapiens
Database: Rat Genome Database disease ontology annotations
Description: Tumors or cancer of the URINARY TRACT in either the male or the female.
Identifier: DOID:9004643
Synonyms: neoplasm of urinary system; tumor of the urinary system; tumor of urinary tract; urinary tract neoplasm; Urinary Tract Neoplasms; Urological Neoplasm
Parent terms: is a Urogenital Neoplasms
Child terms with annotated genes: transitional cell carcinoma (125); urinary system cancer (9027); urinary system benign neoplasm (5); Kidney Neoplasms (6760); Ureteral Neoplasms (1); Urinary Bladder Neoplasm (4862)
Further genes annotated only to more specific terms: 9035
Evidence codes: EXP inferred from experiment; IAGP association of genotype and phenotype; IEP expression pattern

Genes annotated directly (18):
- AMACR (alpha-methylacyl-CoA racemase): disease progression, IEP PMID:16315020
- ANG (angiogenin): disease progression, IEP PMID:10421268
- ATR (ATR checkpoint kinase): EXP from CTD PMID:23618899
- AURKA (aurora kinase A): disease progression, IEP PMID:17465238
- BIRC5 (baculoviral IAP repeat containing 5): disease progression, IEP PMID:18055328
- CCND1 (cyclin D1): EXP from CTD PMID:21040761
- ENO2 (enolase 2): IEP PMID:12656306
- ERBB2 (erb-b2 receptor tyrosine kinase 2): disease progression, IEP PMID:16360440
- FHIT (fragile histidine triad diadenosine triphosphatase): EXP from CTD PMID:23618899
- HIF1A (hypoxia inducible factor 1 subunit alpha): disease progression, IEP PMID:18304212
- OGG1 (8-oxoguanine DNA glycosylase): EXP from CTD PMID:26359225
- PTGS2 (prostaglandin-endoperoxide synthase 2): disease progression, IEP PMID:18400268
- RHOA (ras homolog family member A): disease progression, IEP PMID:12581011
- SULT1A1 (sulfotransferase family 1A member 1): EXP from CTD PMID:18006944; IAGP PMID:17619904
- TP53 (tumor protein p53): EXP from CTD PMID:22071594
- TP63 (tumor protein p63): disease progression, IEP PMID:19402389
- VEGFA (vascular endothelial growth factor A): EXP from CTD PMID:23009795
- WWOX (WW domain containing oxidoreductase): EXP from CTD PMID:23618899
